CIMIP2A (Homo sapiens): relations recorded in curated interaction databases

CIMIP2A interacts with ACY3 (BioGRID) [PMID 33961781]; HGS (IntAct/BioGRID) [PMID 32296183]; NEK4 (IntAct/BioGRID) [PMID 25798074]; PROP1 (IntAct/BioGRID) [PMID 32296183]; RHOXF2 (IntAct/BioGRID) [PMID 32296183]; RNF123 (BioGRID) [PMID 29676528]; SMYD1 (IntAct/BioGRID) [PMID 32296183].